# enhanced conditioned place preference behavior

Organism: Rattus norvegicus
Source: Rat Genome Database, Mammalian Phenotype annotations

increase in the ability of an animal to learn and remember an association between a putative rewarding internal state produced by a xenobiotic or drug with a neutral, unchanging environment

Genes whose perturbation gives this phenotype (2):
- Oprl1 (opioid related nociceptin receptor 1): PMID:21095077
- Slc6a4 (solute carrier family 6 member 4): PMID:18581099

Identifier: MP:0009713
Synonyms: enhanced conditioned place preference behaviour; increased conditioned place preference behavior
Parent terms: is a abnormal conditioned place preference behavior; is a enhanced conditioning behavior
